GO term: prenylation
Species: Danio rerio
Database: Gene Ontology annotations
Description: The covalent attachment of a prenyl group to a molecule; geranyl, farnesyl, or geranylgeranyl groups may be added.
Identifier: GO:0097354
Parent terms: is a metabolic process
Child terms with annotated genes: protein prenylation (1)
Aspect: biological process
Evidence codes: IEA electronic annotation

Genes annotated directly (1):
- rabggta (Rab geranylgeranyltransferase subunit alpha): involved in, IEA

Further genes annotated to more specific terms (1):
plpp6
